LRR domain binding
Xenopus laevis, Gene Ontology annotations

Binding to a LRR domain (leucine rich repeats) of a protein.

Identifier: GO:0030275
Parent terms: is a protein domain specific binding
Aspect: molecular function
Evidence codes: ISS sequence or structural similarity

Genes annotated directly (1):
- lrrfip2.L (leucine rich repeat (in FLII) interacting protein 2 L homeolog): enables, ISS
